Organism: Xenopus tropicalis
Source: Alliance of Genome Resources disease annotations
Evidence codes: IEA electronic annotation

Associated genes (1):
- sdhb (succinate dehydrogenase complex subunit B, iron sulfur (Ip)): implicated via orthology, IEA based on SDHB (Hsa)

Disease: pheochromocytoma/paraganglioma syndrome 4
A paraganglioma characterized by the development of neuroendocrine tumors, usually in adulthood that has material_basis_in heterozygous mutation in the SDHB gene, which encodes the iron sulfur subunit of succinate dehydrogenase, on chromosome 1p36.
Identifier: DOID:0061219
Synonyms: carotid body tumors and multiple extraadrenal pheochromocytomas; familial extraadrenal pheochromocytoma; MULTIPLE HEAD AND NECK PARAGANGLIOMAS; Paragangliomas 4; PARAGANGLIOMAS, HEREDITARY EXTRAADRENAL; PGL4
Parent terms: is a Hereditary Paraganglioma-Pheochromocytoma Syndromes
